Cleft hand absent tibia
Homo sapiens, Enrichr library Rare Diseases AutoRIF ARCHS4 Predictions

Set type: genes associated with a disease
Resource: https://amp.pharm.mssm.edu/geneshot/

Genes (200):
ABHD12 ACE ACE2 ACSL5 ADAMDEC1 ADGRB2 AGAP3 ALDOB ANPEP AOC1 APBB1 APLP1 APOA4 APOBEC1 ARHGAP31 ARHGEF10L ARHGEF11 ARL8A ARNT2 ATAT1 ATCAY ATP1A3 ATP6V0A1 BAIAP2L2 BCL3
BRSK1 BRSK2 BTNL3 BTNL8 C11orf86 C1orf115 C1QA C1QC CADM3 CALM3 CAMK2A CAMK2N1 CAPN5 CCL15-CCL14 CD68 CDC42EP5 CDH17 CDHR2 CDHR5 CDK5R1 CDX1 CDX2 CELF3 CES2 CHMP4B
CHP2 CLCA1 CLIP2 CLIP3 CLRN3 CPO CREB3L3 CRMP1 CTNNA2 CTSZ CYP4F12 DAGLA DEFA5 DEFA6 DGAT1 DHRS11 DLG4 DNM1 DPEP1 ENC1 ENO2 ENPEP ENTPD8 EPB41L1 EPB41L3
EPS8L3 FABP2 FBXL16 FCGBP FCGRT FEZ1 FXYD6 GAS7 GBA3 GDI1 GNA11 GNAO1 GNB1 GNG3 GPA33 GRINA GUCA2A GUCA2B GUCY2C HSD11B2 INA ISX ITLN2 KALRN KCNQ2
KHK KIF3C KIF5A KLC1 KRT20 LGALS4 MAP1LC3A MAP2 MAPRE3 MEP1A MEP1B METRNL MGAT3 MISP MLLT11 MMP19 MOGAT2 MSC MUC13 MUC17 MUC3A MYO1A NAALADL1 NBL1 NCAM1
NCS1 NDRG4 NGEF NHERF4 NPTXR NRXN2 NSG2 OLFM1 PFKFB3 PHGR1 PID1 PIP5K1C PLA2G2A PLD3 PLEKHM2 PNMA1 PPP1R14D PRAP1 PRKCZ PRR15L PRXL2B PTPN5 PTPRH RAB3A RBP2
REG3A RIMS3 RTN1 RUSC2 SCAMP5 SDCBP2 SELENOP SEMA6B SI SIRPA SLC10A2 SLC13A2 SLC15A1 SLC15A3 SLC23A1 SLC2A6 SLC36A1 SLC39A5 SLC43A2 SLC5A1 SLC5A12 SLC5A9 SLC6A1 SLC6A19 SLC7A9
SMPD3 SNAP91 SNN SOWAHA STMN4 STXBP1 SULT4A1 SYP SYT1 SYT11 TAGLN3 TM4SF20 TMEM253 TMEM59L TMIGD1 TOLLIP TREH TSPAN8 TUBA1A TUBB2A TUBB2B TUBB3 VIL1 XPNPEP2 ZG16
